beta-2-microglobulin binding
Homo sapiens, Gene Ontology annotations

Binding to beta-2-microglobulin.

Identifier: GO:0030881
Parent terms: is a protein binding
Aspect: molecular function
Evidence codes: IBA biological aspect of ancestor; IC inferred by curator; IDA direct assay; IEA electronic annotation; IMP mutant phenotype; IPI physical interaction; TAS traceable author statement

Genes annotated directly (11):
- HFE (homeostatic iron regulator): enables, IPI with B2M PMID:9465039; IPI with B2M PMID:9546397; IPI with B2M (occurs in duodenum) PMID:9990067; IEA
- HLA-B (major histocompatibility complex, class I, B): enables, IBA
- MR1 (major histocompatibility complex, class I-related): enables, IDA PMID:26795251; IEA
- HLA-E (major histocompatibility complex, class I, E): enables, IMP PMID:12411439; IDA PMID:16474394; IDA PMID:18339401; IDA PMID:18448674; 3 more
- CD1D (CD1d molecule): enables, TAS PMID:14500461
- FCGRT (Fc gamma receptor and transporter): enables, IBA; IEA
- HLA-C (major histocompatibility complex, class I, C): enables, IBA
- HLA-F (major histocompatibility complex, class I, F): enables, IDA PMID:28636952; IBA
- HLA-H (major histocompatibility complex, class I, H (pseudogene)): enables, IMP PMID:9162021; IBA
- HLA-G (major histocompatibility complex, class I, G): enables, IBA
- HLA-A (major histocompatibility complex, class I, A): enables, IMP PMID:23566939; IC PMID:25631937; IDA PMID:3309677; IDA PMID:7694806; 3 more

Shown not to apply (1):
- MICA (MHC class I polypeptide-related sequence A): enables, IDA PMID:8901601
